Organism: Mus musculus
Source: Gene Ontology annotations
Aspect: molecular function
Evidence codes: IEA electronic annotation; ISO sequence orthology

Genes annotated directly (1):
- Calcr: enables, ISO; IEA

GO term: calcitonin binding
Binding to calcitonin, a peptide hormone responsible for reducing serum calcium levels by inhibiting osteoclastic bone reabsorption and promoting renal calcium excretion. It is synthesized and released by the C cells of the thyroid.
Identifier: GO:0032841
Parent terms: is a calcitonin family binding
